Organism: Homo sapiens
Source: TFLink, small- and large-scale evidence (part 3 of 4)

Targets, continued:
MROH8, MRPL1, MRPL10, MRPL11, MRPL12, MRPL13, MRPL14, MRPL15, MRPL16, MRPL17, MRPL18, MRPL19, MRPL2, MRPL20, MRPL21, MRPL22, MRPL24, MRPL27, MRPL28, MRPL3, MRPL30, MRPL32, MRPL33, MRPL34, MRPL35,
MRPL36, MRPL37, MRPL38, MRPL39, MRPL4, MRPL40, MRPL41, MRPL42, MRPL43, MRPL44, MRPL45, MRPL46, MRPL47, MRPL48, MRPL49, MRPL50, MRPL51, MRPL52, MRPL53, MRPL54, MRPL55, MRPL57, MRPL58, MRPL9, MRPS10,
MRPS11, MRPS12, MRPS14, MRPS15, MRPS16, MRPS17, MRPS18A, MRPS18B, MRPS18C, MRPS2, MRPS21, MRPS22, MRPS23, MRPS24, MRPS25, MRPS26, MRPS27, MRPS28, MRPS30, MRPS31, MRPS33, MRPS34, MRPS35, MRPS5, MRPS6,
MRPS7, MRPS9, MRRF, MRS2, MRTFA, MRTFB, MRTO4, MS4A14, MS4A15, MS4A4A, MS4A5, MS4A6E, MS4A7, MSANTD2, MSANTD3, MSANTD4, MSGN1, MSH2, MSH3, MSH4, MSH5, MSH6, MSI1, MSI2, MSL1,
MSL2, MSL3, MSLN, MSLNL, MSMB, MSMO1, MSMP, MSN, MSR1, MSRB1, MSRB2, MSRB3, MSS51, MST1, MST1R, MSTO1, MSX1, MT-ATP6, MT-ATP8, MT-ND1, MT-ND4, MT-ND6, MT1A, MT1E, MT1G,
MT1H, MT1X, MT2A, MTA1, MTA2, MTA3, MTAP, MTARC1, MTARC2, MTBP, MTCH1, MTCH2, MTCL1, MTCL2, MTCP1, MTDH, MTERF1, MTERF2, MTERF3, MTERF4, MTF1, MTF2, MTFMT, MTFP1, MTFR1,
MTFR1L, MTFR2, MTG1, MTG2, MTHFD1, MTHFD1L, MTHFD2, MTHFD2L, MTHFR, MTHFS, MTHFSD, MTIF2, MTIF3, MTLN, MTM1, MTMR10, MTMR11, MTMR12, MTMR14, MTMR2, MTMR3, MTMR4, MTMR6, MTMR7, MTMR9,
MTNAP1, MTNR1A, MTNR1B, MTO1, MTOR, MTPAP, MTPN, MTR, MTRES1, MTREX, MTRF1, MTRF1L, MTRFR, MTRNR2L1, MTRNR2L3, MTRNR2L8, MTRR, MTSS1, MTSS2, MTTP, MTUS1, MTUS2, MTX1, MTX2, MTX3,
MUC1, MUC15, MUC20, MUC22, MUC3A, MUC4, MUC5B, MUC6, MUC7, MUL1, MUS81, MUSK, MUTYH, MVB12A, MVB12B, MVD, MVK, MVP, MX1, MX2, MXD1, MXD3, MXD4, MXI1, MXRA7,
MXRA8, MYADM, MYBBP1A, MYBL1, MYBL2, MYBPC1, MYBPH, MYC, MYCBP, MYCBP2, MYCBPAP, MYCL, MYCN, MYCT1, MYD88, MYDGF, MYEF2, MYEOV, MYG1, MYH10, MYH14, MYH7B, MYH9, MYL10, MYL11,
MYL12A, MYL12B, MYL2, MYL3, MYL5, MYL6, MYL6B, MYL7, MYLIP, MYLK, MYNN, MYO10, MYO15A, MYO15B, MYO16, MYO18A, MYO18B, MYO19, MYO1B, MYO1C, MYO1D, MYO1E, MYO1G, MYO5A, MYO5B,
MYO5C, MYO6, MYO7A, MYO9A, MYO9B, MYOF, MYOM1, MYOM3, MYORG, MYOT, MYOZ1, MYPN, MYPOP, MYRF, MYSM1, MYT1, MYT1L, MYZAP, MZB1, MZF1, MZT1, MZT2A, MZT2B, N4BP1, N4BP2,
N4BP2L1, N4BP2L2, N4BP3, NAA10, NAA15, NAA16, NAA20, NAA25, NAA30, NAA35, NAA38, NAA40, NAA50, NAA60, NAA80, NAAA, NAALADL2, NAB1, NAB2, NABP1, NABP2, NACA, NACA2, NACAD, NACC1,
NACC2, NADK, NADK2, NADSYN1, NAE1, NAF1, NAGA, NAGK, NAGLU, NAGPA, NAGS, NAIF1, NALCN, NALF1, NAMPT, NANOG, NANOS1, NANOS3, NANP, NANS, NAP1L1, NAP1L3, NAP1L4, NAPA, NAPB,
NAPG, NAPRT, NAPSA, NARF, NARS1, NARS2, NASP, NAT1, NAT10, NAT14, NAT8, NAT9, NATD1, NAV1, NAV2, NAV3, NAXD, NAXE, NBAS, NBDY, NBEA, NBEAL1, NBEAL2, NBL1, NBN,
NBPF1, NBPF11, NBPF12, NBPF15, NBPF19, NBPF26, NBPF3, NBPF9, NBR1, NCAM1, NCAPD2, NCAPD3, NCAPG, NCAPG2, NCAPH, NCAPH2, NCBP1, NCBP2, NCBP2AS2, NCBP3, NCCRP1, NCDN, NCEH1, NCF2, NCF4,
NCK1, NCK2, NCKAP1, NCKAP5L, NCKIPSD, NCLN, NCOA1, NCOA2, NCOA3, NCOA4, NCOA5, NCOA6, NCOA7, NCOR1, NCOR2, NCS1, NCSTN, NDC1, NDC80, NDE1, NDFIP1, NDFIP2, NDN, NDNF, NDOR1,
NDRG1, NDRG2, NDRG3, NDRG4, NDST1, NDST2, NDST3, NDST4, NDUFA10, NDUFA11, NDUFA12, NDUFA13, NDUFA2, NDUFA3, NDUFA5, NDUFA6, NDUFA7, NDUFA8, NDUFA9, NDUFAB1, NDUFAF1, NDUFAF2, NDUFAF3, NDUFAF4, NDUFAF5,
NDUFAF6, NDUFAF7, NDUFAF8, NDUFB1, NDUFB10, NDUFB11, NDUFB2, NDUFB3, NDUFB4, NDUFB5, NDUFB6, NDUFB7, NDUFB8, NDUFB9, NDUFC1, NDUFC2, NDUFC2-KCTD14, NDUFS1, NDUFS2, NDUFS3, NDUFS4, NDUFS5, NDUFS6, NDUFS7, NDUFS8,
NDUFV1, NDUFV2, NDUFV3, NEBL, NECAB2, NECAB3, NECAP1, NECAP2, NECTIN1, NECTIN2, NECTIN3, NECTIN4, NEDD1, NEDD4, NEDD4L, NEDD8, NEDD8-MDP1, NEDD9, NEGR1, NEIL1, NEIL2, NEIL3, NEK1, NEK10, NEK11,
NEK2, NEK3, NEK4, NEK5, NEK6, NEK7, NEK8, NEK9, NELFA, NELFB, NELFCD, NELFE, NELL2, NEMF, NEMP1, NEMP2, NENF, NEO1, NES, NET1, NETO1, NETO2, NEU1, NEU2, NEU3,
NEURL1, NEURL1B, NEURL2, NEURL3, NEURL4, NEUROD4, NEUROG1, NEUROG3, NEXN, NF1, NF2, NFASC, NFAT5, NFATC1, NFATC2, NFATC2IP, NFATC3, NFATC4, NFE2, NFE2L1, NFE2L2, NFE2L3, NFIA, NFIB, NFIC,
NFIL3, NFIX, NFKB1, NFKB2, NFKBIA, NFKBIB, NFKBID, NFKBIE, NFKBIL1, NFKBIZ, NFRKB, NFS1, NFU1, NFX1, NFXL1, NFYA, NFYB, NFYC, NGDN, NGEF, NGFR, NGLY1, NGRN, NHEJ1, NHERF1,
NHERF2, NHLRC1, NHLRC2, NHLRC3, NHP2, NHS, NHSL1, NHSL2, NHSL3, NIBAN1, NIBAN2, NIBAN3, NICN1, NICOL1, NID1, NID2, NIF3L1, NIFK, NIN, NINJ2, NINL, NIP7, NIPA1, NIPA2, NIPAL1,
NIPAL2, NIPAL3, NIPAL4, NIPBL, NIPSNAP1, NIPSNAP2, NIPSNAP3A, NIPSNAP3B, NISCH, NIT1, NIT2, NKAIN1, NKAIN2, NKAIN4, NKAP, NKAPD1, NKD1, NKD2, NKIRAS1, NKIRAS2, NKPD1, NKRF, NKTR, NKX2-1, NKX2-2,
NKX2-4, NKX2-6, NKX3-1, NKX3-2, NKX6-1, NLE1, NLGN1, NLGN2, NLGN4X, NLK, NLN, NLRC5, NLRP1, NLRP12, NLRP14, NLRP2, NLRP3, NLRX1, NMD3, NME1, NME2, NME3, NME4, NME5, NME6,
NME7, NME9, NMI, NMNAT1, NMNAT2, NMNAT3, NMRAL1, NMRK1, NMRK2, NMT1, NMT2, NMU, NMUR1, NNMT, NNT, NOA1, NOAZFP, NOB1, NOC2L, NOC3L, NOC4L, NOCT, NOD1, NODAL, NOG,
NOL10, NOL11, NOL12, NOL3, NOL4, NOL4L, NOL6, NOL7, NOL8, NOL9, NOLC1, NOM1, NONO, NOP10, NOP14, NOP16, NOP2, NOP53, NOP56, NOP58, NOP9, NOPCHAP1, NOS1AP, NOS3, NOSIP,
NOTCH1, NOTCH2, NOTCH2NLA, NOTUM, NOX5, NOXA1, NOXO1, NPAS1, NPAS2, NPAS3, NPAT, NPB, NPC1, NPC2, NPDC1, NPEPL1, NPFF, NPFFR1, NPHP1, NPHP3, NPHP4, NPHS1, NPIPB2, NPIPB8, NPL,
NPLOC4, NPM1, NPM3, NPPB, NPPC, NPR1, NPR2, NPR3, NPRL2, NPRL3, NPTN, NPTX1, NPTX2, NPTXR, NPW, NPY1R, NPY2R, NQO1, NQO2, NR0B2, NR1D1, NR1D2, NR1H2, NR1H3, NR1H4,
NR2C1, NR2C2, NR2C2AP, NR2E1, NR2E3, NR2F1, NR2F2, NR2F6, NR3C1, NR3C2, NR4A1, NR4A2, NR4A3, NR5A2, NR6A1, NRARP, NRAS, NRBF2, NRBP1, NRBP2, NRCAM, NRDC, NRDE2, NREP, NRF1,
NRG1, NRG2, NRG3, NRGN, NRIP1, NRL, NRM, NRN1L, NRP1, NRP2, NRSN1, NRSN2, NRTN, NRXN1, NRXN2, NRXN3, NSA2, NSD1, NSD2, NSD3, NSDHL, NSFL1C, NSG2, NSL1, NSMAF,
NSMCE1, NSMCE2, NSMCE3, NSMCE4A, NSMF, NSRP1, NSUN2, NSUN3, NSUN4, NSUN5, NSUN6, NSUN7, NT5C, NT5C1A, NT5C2, NT5C3A, NT5C3B, NT5DC1, NT5DC2, NT5DC3, NT5DC4, NT5E, NT5M, NTAN1, NTAQ1,
NTF3, NTF4, NTHL1, NTM, NTMT1, NTMT2, NTN1, NTN4, NTN5, NTNG1, NTNG2, NTPCR, NTRK1, NTRK2, NTRK3, NTS, NUAK1, NUAK2, NUB1, NUBP1, NUBP2, NUBPL, NUCB1, NUCB2, NUCKS1,
NUCLEOLIN, NUDC, NUDCD1, NUDCD2, NUDCD3, NUDT1, NUDT12, NUDT13, NUDT15, NUDT16, NUDT16L1, NUDT17, NUDT18, NUDT19, NUDT2, NUDT21, NUDT22, NUDT3, NUDT4, NUDT4B, NUDT5, NUDT6, NUDT7, NUDT8, NUDT9,
NUF2, NUFIP1, NUFIP2, NUGGC, NUMA1, NUMB, NUMBL, NUP107, NUP133, NUP153, NUP155, NUP160, NUP188, NUP205, NUP210, NUP214, NUP35, NUP37, NUP42, NUP43, NUP50, NUP54, NUP58, NUP62, NUP85,
NUP88, NUP93, NUP98, NUPR1, NUS1, NUSAP1, NUTF2, NUTM1, NVL, NWD1, NWD2, NXF1, NXN, NXNL2, NXPE2, NXPE3, NXPH3, NXPH4, NXT1, NXT2, NYAP1, NYAP2, OAF, OARD1, OAS1,
OAS2, OAS3, OASL, OAT, OAZ1, OAZ2, OAZ3, OBI1, OBSCN-AS1, OBSL1, OCA2, OCC1, OCEL1, OCIAD1, OCIAD2, OCLN, OCRL, OCSTAMP, ODAD1, ODAD2, ODAD3, ODAD4, ODAPH, ODC1, ODF1,
ODF2, ODF2L, ODF4, ODR4, OFD1, OGA, OGDH, OGDHL, OGFOD1, OGFOD2, OGFOD3, OGFR, OGFRL1, OGG1, OGT, OIP5, OLA1, OLFM1, OLFM2, OLFM3, OLFML2A, OLFML2B, OLFML3, OLIG2, OLR1,
OMA1, OMG, OMP, ONECUT1, ONECUT2, OPA1, OPA3, OPHN1, OPN3, OPN4, OPN5, OPRK1, OPRL1, OPTC, OPTN, OR10H1, OR13G1, OR2A5, OR2B11, OR2L13, OR2M5, OR2V2, OR4K5, OR51D1, OR51F2,
OR51M1, OR56B1, OR5T2, OR6C70, OR7G3, OR8D1, OR8J1, OR9G1, ORAI1, ORAI2, ORAI3, ORC1, ORC2, ORC3, ORC4, ORC5, ORC6, ORM1, ORMDL1, ORMDL2, ORMDL3, OS9, OSBP, OSBP2, OSBPL10,
OSBPL11, OSBPL1A, OSBPL2, OSBPL3, OSBPL5, OSBPL6, OSBPL7, OSBPL8, OSBPL9, OSCAR, OSCP1, OSER1, OSGEP, OSGIN1, OSGIN2, OSMR, OSR2, OST4, OSTC, OSTF1, OSTM1, OTOF, OTOGL, OTOP2, OTUB1,
OTUB2, OTUD1, OTUD3, OTUD4, OTUD5, OTUD6B, OTUD7B, OTULIN, OTULINL, OTX1, OTX2, OVCA2, OVGP1, OVOL1, OVOL2, OXA1L, OXCT1, OXLD1, OXNAD1, OXR1, OXSM, OXSR1, OXT, OXTR, P2RX1,
P2RX4, P2RX6, P2RY1, P2RY2, P2RY6, P2RY8, P3H1, P3H2, P3H3, P3H4, P4HA1, P4HA2, P4HA3, P4HB, P4HTM, PA2G4, PAAF1, PAAT, PABIR1, PABIR2, PABIR3, PABPC1, PABPC1L, PABPC4, PABPC5,
PABPN1, PACC1, PACRG, PACRGL, PACS1, PACS2, PACSIN1, PACSIN2, PACSIN3, PADI2, PADI4, PADI6, PAEP, PAF1, PAFAH1B1, PAFAH1B2, PAFAH1B3, PAFAH2, PAG1, PAGR1, PAH, PAICS, PAIP1, PAIP2, PAIP2B,
PAK1, PAK1IP1, PAK2, PAK3, PAK4, PAK6, PALB2, PALD1, PALLD, PALM, PALM2AKAP2, PALM3, PALMD, PALS1, PALS2, PAM, PAM16, PAMR1, PAN2, PAN3, PANK1, PANK2, PANK3, PANK4, PANO1,
PANX1, PANX2, PAOX, PAPLN, PAPOLA, PAPOLG, PAPPA, PAPPA2, PAPSS1, PAQR3, PAQR4, PAQR7, PAQR8, PAQR9, PARD3, PARD3B, PARD6A, PARD6B, PARD6G, PARG, PARK7, PARL, PARM1, PARN, PARP1,
PARP10, PARP11, PARP12, PARP14, PARP2, PARP3, PARP4, PARP6, PARP8, PARP9, PARPBP, PARS2, PARVA, PARVB, PARVG, PASK, PATJ, PATL1, PATL2, PATZ1, PAWR, PAX2, PAX5, PAX6, PAX7,
PAX8, PAX9, PAXBP1, PAXIP1, PAXX, PBDC1, PBK, PBLD, PBRM1, PBX1, PBX2, PBX3, PBX4, PC, PCBD1, PCBD2, PCBP1, PCBP2, PCBP3, PCBP4, PCCA, PCCB, PCDH1, PCDH10, PCDH12,
PCDH15, PCDH17, PCDH18, PCDH19, PCDH7, PCDH9, PCDHAC1, PCDHAC2, PCDHB10, PCDHB3, PCDHB5, PCDHB9, PCDHGA11, PCDHGB5, PCDHGB6, PCDHGB7, PCDHGC3, PCDHGC5, PCED1A, PCED1B, PCF11, PCGF1, PCGF2, PCGF3, PCGF5,
PCGF6, PCID2, PCIF1, PCK2, PCLAF, PCLO, PCM1, PCMT1, PCMTD1, PCMTD2, PCNA, PCNP, PCNT, PCNX1, PCNX2, PCNX3, PCNX4, PCOLCE, PCOLCE2, PCP4, PCSK1, PCSK1N, PCSK4, PCSK5, PCSK6,
PCSK7, PCTP, PCYOX1, PCYOX1L, PCYT1A, PCYT2, PDAP1, PDCD10, PDCD11, PDCD1LG2, PDCD2, PDCD2L, PDCD4, PDCD5, PDCD6, PDCD6IP, PDCD7, PDCL, PDCL3, PDE10A, PDE11A, PDE12, PDE2A, PDE3A, PDE4A,
PDE4B, PDE4C, PDE4D, PDE4DIP, PDE5A, PDE6B, PDE6D, PDE6G, PDE7A, PDE7B, PDE8A, PDE8B, PDE9A, PDF, PDGFA, PDGFB, PDGFC, PDGFD, PDGFRA, PDGFRB, PDHA1, PDHA2, PDHB, PDHX, PDIA2,
PDIA3, PDIA4, PDIA5, PDIA6, PDIK1L, PDK1, PDK2, PDK3, PDK4, PDLIM1, PDLIM2, PDLIM3, PDLIM4, PDLIM5, PDLIM7, PDP1, PDP2, PDPK1, PDPR, PDRG1, PDS5A, PDS5B, PDSS1, PDSS2, PDXDC1,
PDXK, PDXP, PDZD11, PDZD2, PDZD4, PDZD7, PDZD8, PDZD9, PDZK1, PDZK1IP1, PDZRN3, PDZRN4, PEA15, PEAK1, PEAR1, PECAM1, PECR, PEDS1, PEDS1-UBE2V1, PEF1, PEG10, PELI1, PELI2, PELI3, PELO,
PELP1, PEMT, PENK, PEPD, PER1, PER2, PER3, PERP, PES1, PET100, PET117, PEX1, PEX10, PEX11A, PEX11B, PEX11G, PEX12, PEX13, PEX14, PEX16, PEX19, PEX2, PEX26, PEX3, PEX39,
PEX5, PEX5L, PEX6, PEX7, PFAS, PFDN1, PFDN2, PFDN4, PFDN5, PFDN6, PFKFB1, PFKFB2, PFKFB3, PFKFB4, PFKL, PFKM, PFKP, PFN1, PFN2, PFN3, PFN4, PGAM1, PGAM2, PGAM5, PGAP1,
PGAP2, PGAP3, PGAP4, PGAP6, PGBD1, PGBD2, PGBD3, PGBD4, PGBD5, PGC, PGCKA1, PGD, PGF, PGGHG, PGGT1B, PGK1, PGLS, PGM1, PGM2, PGM2L1, PGM3, PGP, PGPEP1, PGRMC1, PGRMC2,
PGS1, PHACTR1, PHACTR2, PHACTR3, PHACTR4, PHAF1, PHAX, PHB1, PHB2, PHC1, PHC2, PHC3, PHETA1, PHF1, PHF10, PHF11, PHF12, PHF13, PHF14, PHF19, PHF2, PHF20, PHF20L1, PHF21A, PHF21B,
PHF23, PHF24, PHF3, PHF5A, PHF6, PHF7, PHF8, PHGDH, PHIP, PHKA1, PHKA2, PHKB, PHKG2, PHLDA1, PHLDA2, PHLDA3, PHLDB1, PHLDB2, PHLDB3, PHLPP1, PHLPP2, PHOSPHO1, PHOSPHO2, PHPT1, PHRF1,
PHTF1, PHTF2, PHYH, PHYHD1, PHYHIP, PHYKPL, PI3, PI4K2A, PI4K2B, PI4KA, PI4KB, PIAS1, PIAS2, PIAS3, PIAS4, PIBF1, PICALM, PICK1, PID1, PIDD1, PIERCE1, PIERCE2, PIEZO1, PIEZO2, PIF1,
PIGA, PIGB, PIGBOS1, PIGC, PIGF, PIGG, PIGH, PIGK, PIGL, PIGM, PIGN, PIGO, PIGP, PIGQ, PIGS, PIGT, PIGU, PIGV, PIGW, PIGX, PIGY, PIGZ, PIH1D1, PIH1D2, PIK3AP1,
PIK3C2A, PIK3C2B, PIK3C3, PIK3CA, PIK3CB, PIK3CD, PIK3IP1, PIK3R1, PIK3R2, PIK3R3, PIK3R4, PIKFYVE, PILRA, PIM1, PIM2, PIM3, PIMREG, PIN1, PIN4, PINK1, PINLYP, PINX1, PIP4K2A, PIP4K2B, PIP4K2C,
PIP4P1, PIP4P2, PIP5K1A, PIP5K1B, PIP5K1C, PIP5KL1, PIPOX, PIR, PISD, PITHD1, PITPNA, PITPNB, PITPNC1, PITPNM1, PITPNM2, PITPNM3, PITRM1, PITX1, PITX2, PIWIL2, PIWIL3, PIWIL4, PJA1, PJA2, PJVK,
PKD1, PKD1L2, PKD2, PKD2L2, PKDCC, PKHD1, PKHD1L1, PKIA, PKIB, PKIG, PKM, PKMYT1, PKN1, PKN2, PKN3, PKNOX1, PKNOX2, PKP1, PKP2, PKP3, PKP4, PLA2G15, PLA2G2E, PLA2G2F, PLA2G3,
PLA2G4B, PLA2G4C, PLA2G4D, PLA2G6, PLAA, PLAAT1, PLAAT3, PLAAT4, PLAC8, PLAC9, PLAG1, PLAGL1, PLAGL2, PLAT, PLAU, PLAUR, PLB1, PLBD1, PLBD2, PLCB1, PLCB3, PLCB4, PLCD1, PLCD3, PLCD4,
PLCG1, PLCG2, PLCH1, PLCH2, PLCL1, PLCL2, PLCXD1, PLCXD2, PLD1, PLD2, PLD3, PLD5, PLD6, PLEC, PLEK2, PLEKHA1, PLEKHA2, PLEKHA3, PLEKHA4, PLEKHA5, PLEKHA6, PLEKHA7, PLEKHA8, PLEKHB1, PLEKHB2,
PLEKHD1, PLEKHF1, PLEKHF2, PLEKHG1, PLEKHG2, PLEKHG3, PLEKHG4, PLEKHG4B, PLEKHG5, PLEKHH1, PLEKHH2, PLEKHH3, PLEKHJ1, PLEKHM1, PLEKHM2, PLEKHM3, PLEKHN1, PLEKHO1, PLEKHO2, PLEKHS1, PLG, PLGRKT, PLIN2, PLIN3, PLIN4,
PLIN5, PLK1, PLK2, PLK3, PLK4, PLLP, PLN, PLOD1, PLOD2, PLOD3, PLP2, PLPBP, PLPP1, PLPP3, PLPP4, PLPP5, PLPP6, PLPP7, PLPPR2, PLPPR3, PLPPR5, PLRG1, PLS1, PLS3, PLSCR1,
PLSCR3, PLSCR4, PLSCR5, PLTP, PLXDC1, PLXNA2, PLXNA3, PLXNA4, PLXNB1, PLXNB2, PLXNB3, PLXNC1, PLXND1, PM20D2, PMAIP1, PMCH, PMEL, PMEPA1, PMF1, PMFBP1, PML, PMM1, PMM2, PMP22, PMPCA,
PMPCB, PMS1, PMS2, PMVK, PNCK, PNISR, PNKD, PNKP, PNLDC1, PNMA1, PNMA2, PNMT, PNN, PNO1, PNP, PNPLA1, PNPLA2, PNPLA3, PNPLA4, PNPLA6, PNPLA7, PNPLA8, PNPO, PNPT1, PNRC1,
PNRC2, POC1A, POC1B, POC1B-GALNT4, POC5, PODNL1, PODXL, POFUT1, POFUT2, POFUT3, POFUT4, POGK, POGLUT1, POGLUT2, POGLUT3, POGZ, POLA1, POLA2, POLB, POLD1, POLD2, POLD3, POLD4, POLDIP2, POLDIP3,
POLE, POLE2, POLE3, POLE4, POLG, POLG2, POLH, POLI, POLK, POLL, POLM, POLN, POLQ, POLR1A, POLR1B, POLR1C, POLR1D, POLR1E, POLR1F, POLR1G, POLR1H, POLR2A, POLR2B, POLR2C, POLR2D,
POLR2E, POLR2F, POLR2G, POLR2H, POLR2I, POLR2J, POLR2J3, POLR2K, POLR2L, POLR2M, POLR3A, POLR3B, POLR3C, POLR3D, POLR3E, POLR3F, POLR3G, POLR3GL, POLR3H, POLR3K, POLRMT, POM121, POM121C, POM121L2, POMGNT1,
POMGNT2, POMK, POMP, POMT1, POMT2, POMZP3, PON1, PON2, PON3, POP1, POP4, POP5, POP7, POPDC2, POPDC3, POR, PORCN, POT1, POTEF, POU2F1, POU2F2, POU2F3, POU3F1, POU3F2, POU3F3,
POU4F2, POU5F1, POU6F1, POU6F2, PPA1, PPA2, PPAN, PPARA, PPARD, PPARG, PPARGC1B, PPAT, PPCDC, PPCS, PPDPF, PPEF1, PPFIA1, PPFIA2, PPFIA3, PPFIA4, PPFIBP1, PPFIBP2, PPHLN1, PPIA, PPIB,
PPIC, PPID, PPIE, PPIF, PPIG, PPIH, PPIL2, PPIL3, PPIL4, PPIL6, PPIP5K2, PPM1A, PPM1B, PPM1D, PPM1E, PPM1F, PPM1G, PPM1H, PPM1J, PPM1K, PPM1L, PPM1M, PPM1N, PPME1, PPOX,
PPP1CA, PPP1CB, PPP1CC, PPP1R10, PPP1R11, PPP1R12A, PPP1R12B, PPP1R12C, PPP1R13B, PPP1R13L, PPP1R14A, PPP1R14B, PPP1R14C, PPP1R15A, PPP1R15B, PPP1R16A, PPP1R16B, PPP1R18, PPP1R1B, PPP1R1C, PPP1R2, PPP1R21, PPP1R26, PPP1R35, PPP1R37,
PPP1R3B, PPP1R3C, PPP1R3D, PPP1R3E, PPP1R3F, PPP1R3G, PPP1R42, PPP1R7, PPP1R8, PPP1R9A, PPP1R9B, PPP2CA, PPP2CB, PPP2R1A, PPP2R1B, PPP2R2A, PPP2R2C, PPP2R2D, PPP2R3A, PPP2R3B, PPP2R3C, PPP2R5A, PPP2R5B, PPP2R5C, PPP2R5D,
PPP2R5E, PPP3CA, PPP3CB, PPP3CC, PPP3R1, PPP4C, PPP4R1, PPP4R2, PPP4R3A, PPP4R3B, PPP4R4, PPP5C, PPP5D1P, PPP6C, PPP6R1, PPP6R2, PPP6R3, PPRC1, PPT1, PPT2, PPTC7, PPWD1, PPY, PQBP1, PRAC1,
PRAC2, PRADC1, PRAF2, PRAG1, PRAM1, PRC1, PRCC, PRCD, PRCP, PRDM1, PRDM10, PRDM11, PRDM13, PRDM14, PRDM15, PRDM16, PRDM2, PRDM4, PRDM5, PRDM8, PRDM9, PRDX1, PRDX2, PRDX3, PRDX4,
PRDX5, PRDX6, PREB, PRELID1, PRELID2, PRELID3A, PRELID3B, PREP, PREPL, PREX1, PRH1, PRICKLE1, PRICKLE2, PRICKLE3, PRICKLE4, PRIM1, PRIM2, PRIMA1, PRIMPOL, PRKAA1, PRKAA2, PRKAB1, PRKAB2, PRKACA, PRKACB,
PRKAG1, PRKAG2, PRKAG3, PRKAR1A, PRKAR1B, PRKAR2A, PRKCA, PRKCD, PRKCE, PRKCG, PRKCH, PRKCI, PRKCQ, PRKCSH, PRKCZ, PRKD1, PRKD2, PRKD3, PRKDC, PRKG1, PRKG2, PRKN, PRKRA, PRKRIP1, PRLR,
PRMT1, PRMT2, PRMT2IP, PRMT3, PRMT5, PRMT6, PRMT7, PRMT9, PRND, PRNP, PRNT, PROB1, PROC, PROCA1, PROCR, PROKR1, PROM1, PROM2, PRORP, PROS1, PROSER1, PROSER2, PROSER3, PROX2, PRP4K,
PRPF18, PRPF19, PRPF3, PRPF31, PRPF38A, PRPF38B, PRPF39, PRPF4, PRPF40A, PRPF40B, PRPF6, PRPF8, PRPS1, PRPS2, PRPSAP1, PRPSAP2, PRR11, PRR12, PRR13, PRR14, PRR14L, PRR15, PRR16, PRR19, PRR23C,
PRR29, PRR3, PRR34, PRR36, PRR4, PRR5, PRR5-ARHGAP8, PRR5L, PRR7, PRR9, PRRC1, PRRC2A, PRRC2B, PRRC2C, PRRG2, PRRG3, PRRG4, PRRT1, PRRT1B, PRRT2, PRRT3, PRRT4, PRRX1, PRSS12, PRSS16,
PRSS2, PRSS22, PRSS23, PRSS27, PRSS3, PRSS35, PRSS36, PRSS37, PRSS48, PRSS50, PRSS51, PRSS56, PRSS8, PRTFDC1, PRTG, PRTN3, PRUNE1, PRUNE2, PRX, PRXL2A, PRXL2B, PRXL2C, PSAP, PSAT1, PSCA,
PSD, PSD2, PSD3, PSD4, PSEN1, PSEN2, PSENEN, PSIP1, PSKH1, PSMA1, PSMA2, PSMA3, PSMA4, PSMA5, PSMA6, PSMA7, PSMB1, PSMB10, PSMB11, PSMB3, PSMB4, PSMB5, PSMB6, PSMB7, PSMB8,
PSMB9, PSMC1, PSMC2, PSMC3, PSMC3IP, PSMC4, PSMC5, PSMC6, PSMD1, PSMD10, PSMD11, PSMD12, PSMD13, PSMD14, PSMD2, PSMD3, PSMD4, PSMD5, PSMD6, PSMD7, PSMD8, PSMD9, PSME1, PSME2, PSME3,
PSME3IP1, PSME4, PSMF1, PSMG1, PSMG2, PSMG3, PSMG4, PSORS1C1, PSPC1, PSPH, PSRC1, PSTK, PSTPIP1, PSTPIP2, PTAFR, PTAR1, PTBP1, PTBP2, PTBP3, PTCD1, PTCD2, PTCD3, PTCH1, PTCHD1, PTDSS1,
PTDSS2, PTEN, PTER, PTGDR, PTGDS, PTGER1, PTGER2, PTGER4, PTGES, PTGES2, PTGES3, PTGES3L, PTGFR, PTGFRN, PTGIR, PTGIS, PTGR1, PTGR2, PTGR3, PTGS2, PTH1R, PTH2R, PTHLH, PTK2, PTK2B,
PTK6, PTK7, PTMA, PTMS, PTN, PTOV1, PTP4A1, PTP4A2, PTP4A3, PTPA, PTPDC1, PTPMT1, PTPN1, PTPN11, PTPN12, PTPN13, PTPN14, PTPN18, PTPN2, PTPN21, PTPN22, PTPN23, PTPN4, PTPN5, PTPN6,
PTPN9, PTPRA, PTPRB, PTPRD, PTPRE, PTPRF, PTPRG, PTPRH, PTPRJ, PTPRK, PTPRM, PTPRN, PTPRN2, PTPRS, PTPRU, PTPRZ1, PTRH1, PTRH2, PTRHD1, PTS, PTTG1, PTTG1IP, PTX3, PUDP, PUF60,
PUM1, PUM2, PUM3, PURA, PURB, PURG, PUS1, PUS10, PUS3, PUS7, PUS7L, PUSL1, PVR, PWP1, PWWP2A, PWWP2B, PWWP3A, PXDC1, PXDN, PXDNL, PXK, PXMP2, PXMP4, PXN, PXT1,
PXYLP1, PYCR1, PYCR2, PYCR3, PYGB, PYGL, PYGM, PYGO1, PYGO2, PYM1, PYROXD1, PYROXD2, PYURF, PYY, QARS1, QDPR, QKI, QNG1, QPCTL, QPRT, QRFP, QRICH1, QRICH2, QRSL1, QSER1,
QSOX1, QSOX2, QTGAL, QTMAN, QTRT1, QTRT2, R3HCC1, R3HCC1L, R3HDM1, R3HDM2, R3HDM4, R3HDML, RAB10, RAB11A, RAB11B, RAB11FIP1, RAB11FIP2, RAB11FIP3, RAB11FIP4, RAB11FIP5, RAB12, RAB13, RAB14, RAB15, RAB17,
RAB18, RAB19, RAB1A, RAB1B, RAB20, RAB21, RAB22A, RAB23, RAB24, RAB25, RAB26, RAB27A, RAB27B, RAB28, RAB29, RAB2A, RAB2B, RAB30, RAB31, RAB32, RAB33A, RAB33B, RAB34, RAB35, RAB36,
RAB37, RAB39A, RAB39B, RAB3A, RAB3B, RAB3C, RAB3D, RAB3GAP1, RAB3GAP2, RAB3IL1, RAB3IP, RAB40A, RAB40B, RAB40C, RAB43, RAB4A, RAB4B, RAB5A, RAB5B, RAB5C, RAB5IF, RAB6A, RAB6B, RAB7A, RAB7B,
RAB8A, RAB8B, RAB9A, RABAC1, RABEP1, RABEP2, RABEPK, RABGAP1, RABGAP1L, RABGEF1, RABGGTA, RABGGTB, RABIF, RABL2A, RABL2B, RABL3, RABL6, RAC1, RAC2, RAC3, RACGAP1, RACK1, RAD1, RAD17, RAD18,
RAD21, RAD21L1, RAD23A, RAD23B, RAD50, RAD51, RAD51AP1, RAD51AP2, RAD51B, RAD51C, RAD51D, RAD52, RAD54B, RAD54L, RAD9A, RAD9B, RADIL, RADX, RAE1, RAET1E, RAET1G, RAET1L, RAF1, RAG1, RAG2,
RAI1, RAI14, RAI2, RALA, RALB, RALBP1, RALGAPA1, RALGAPA2, RALGAPB, RALGDS, RALGPS1, RALGPS2, RALY, RALYL, RAMAC, RAMP1, RAMP2, RAN, RANBP1, RANBP10, RANBP17, RANBP2, RANBP3, RANBP6, RANBP9,
RANGAP1, RANGRF, RAP1A, RAP1B, RAP1GAP, RAP1GAP2, RAP1GDS1, RAP2A, RAP2B, RAP2C, RAPGEF1, RAPGEF2, RAPGEF3, RAPGEF4, RAPGEF5, RAPGEF6, RAPGEFL1, RAPH1, RARA, RARB, RARG, RARS1, RARS2, RASA1, RASA2,
RASA3, RASAL1, RASAL2, RASD1, RASD2, RASEF, RASGEF1B, RASGEF1C, RASGRF1, RASGRF2, RASGRP2, RASGRP3, RASGRP4, RASIP1, RASL10B, RASL11A, RASL11B, RASL12, RASSF1, RASSF10, RASSF2, RASSF3, RASSF4, RASSF5, RASSF6,
RASSF7, RASSF8, RASSF9, RAVER1, RAVER2, RB1, RB1CC1, RBAK, RBAK-RBAKDN, RBBP4, RBBP5, RBBP6, RBBP7, RBBP8, RBBP8NL, RBBP9, RBCK1, RBFA, RBFOX1, RBFOX2, RBFOX3, RBIS, RBKS, RBL1, RBL2,
RBM10, RBM11, RBM12, RBM12B, RBM14, RBM15, RBM15B, RBM17, RBM18, RBM19, RBM20, RBM22, RBM23, RBM24, RBM25, RBM26, RBM27, RBM28, RBM3, RBM33, RBM34, RBM38, RBM39, RBM4, RBM41,
RBM42, RBM43, RBM45, RBM46, RBM47, RBM48, RBM4B, RBM5, RBM6, RBM7, RBM8A, RBMS1, RBMS2, RBMS3, RBMX, RBMX2, RBMXL1, RBP1, RBP4, RBP5, RBPJ, RBPJL, RBPMS, RBSN, RBX1,
RC3H1, RC3H2, RCAN1, RCAN2, RCAN3, RCBTB1, RCBTB2, RCC1, RCC1L, RCC2, RCCD1, RCE1, RCHY1, RCL1, RCN1, RCN2, RCN3, RCOR1, RCOR2, RCOR3, RCVRN, RDH10, RDH11, RDH12, RDH13,
RDH14, RDH5, RDM1, RDX, REC8, RECK, RECQL, RECQL4, RECQL5, REEP1, REEP2, REEP3, REEP4, REEP5, REEP6, REG1B, REL, RELA, RELB, RELCH, RELL1, RELL2, RELN, RELT, RENBP,
REPIN1, REPS1, REPS2, RER1, RERE, RERG, RERGL, RESF1, REST, RETN, RETREG1, RETREG2, RETREG3, RETSAT, REV1, REV3L, REX1BD, REXO1, REXO2, REXO4, REXO5, RFC1, RFC2, RFC3, RFC4,
RFC5, RFESD, RFFL, RFK, RFLNA, RFNG, RFPL2, RFT1, RFTN1, RFWD3, RFX1, RFX2, RFX3, RFX4, RFX5, RFX6, RFX7, RFX8, RFXANK, RFXAP, RGL1, RGL2, RGL3, RGMA, RGMB,
RGP1, RGPD8, RGS10, RGS12, RGS14, RGS16, RGS17, RGS19, RGS2, RGS20, RGS22, RGS3, RGS4, RGS5, RGS6, RGS7BP, RGS9, RGS9BP, RHBDD1, RHBDD2, RHBDD3, RHBDF1, RHBDF2, RHBDL3, RHBG,
RHCE, RHCG, RHEB, RHEBL1, RHEX, RHNO1, RHOA, RHOB, RHOBTB1, RHOBTB2, RHOBTB3, RHOC, RHOD, RHOF, RHOG, RHOH, RHOJ, RHOQ, RHOT1, RHOT2, RHPN1, RHPN2, RIBC1, RIBC2, RIC1,
RIC3, RIC8A, RIC8B, RICTOR, RIDA, RIF1, RIGI, RILP, RILPL1, RILPL2, RIMKLA, RIMKLB, RIMOC1, RIMS1, RIMS2, RIMS3, RIN1, RIN2, RIN3, RING1, RINL, RINT1, RIOK1, RIOK2, RIOK3,
RIOX1, RIOX2, RIPK1, RIPK2, RIPK4, RIPOR1, RIPOR2, RIPOR3, RIPPLY1, RIPPLY2, RIT1, RITA1, RLF, RLIG1, RLIM, RMC1, RMDN1, RMDN2, RMDN3, RMI1, RMI2, RMND1, RMND5A, RMND5B, RMP64,
RNASE11, RNASE4, RNASE7, RNASEH1, RNASEH2A, RNASEH2B, RNASEH2C, RNASEK, RNASEK-C17orf49, RNASET2, RND1, RND2, RND3, RNF10, RNF103, RNF11, RNF111, RNF112, RNF113A, RNF114, RNF115, RNF121, RNF122, RNF123, RNF126,
RNF128, RNF13, RNF130, RNF135, RNF138, RNF139, RNF14, RNF141, RNF144A, RNF144B, RNF145, RNF146, RNF149, RNF151, RNF152, RNF157, RNF166, RNF167, RNF168, RNF169, RNF170, RNF180, RNF182, RNF183, RNF185,
RNF187, RNF19A, RNF19B, RNF2, RNF20, RNF207, RNF212, RNF212B, RNF213, RNF214, RNF215, RNF216, RNF217, RNF220, RNF222, RNF223, RNF224, RNF225, RNF24, RNF25, RNF26, RNF31, RNF32, RNF34, RNF38,
RNF39, RNF4, RNF40, RNF41, RNF43, RNF44, RNF5, RNF6, RNF7, RNF8, RNFT1, RNFT2, RNGTT, RNH1, RNMT, RNPC3, RNPEP, RNPEPL1, RNPS1, RO60, ROBO1, ROBO3, ROBO4, ROCK1, ROCK2,
ROGDI, ROM1, ROMO1, ROPN1L, ROR1, ROR2, RORA, RORC, RP1, RP1L1, RP2, RP9, RPA1, RPA2, RPA3, RPAIN, RPAP1, RPAP2, RPAP3, RPE, RPEL1, RPF1, RPF2, RPGR, RPGRIP1,
RPGRIP1L, RPH3A, RPH3AL, RPIA, RPL10, RPL10A, RPL10L, RPL11, RPL12, RPL13, RPL13A, RPL14, RPL15, RPL17, RPL17-C18orf32, RPL18, RPL18A, RPL19, RPL21, RPL22, RPL22L1, RPL23, RPL23A, RPL24, RPL26,
RPL26L1, RPL27, RPL27A, RPL28, RPL29, RPL3, RPL30, RPL31, RPL32, RPL34, RPL35, RPL35A, RPL36, RPL36A, RPL36A-HNRNPH2, RPL36AL, RPL37, RPL37A, RPL38, RPL39, RPL39L, RPL3L, RPL4, RPL41, RPL5,
RPL6, RPL7, RPL7A, RPL7L1, RPL8, RPL9, RPLP0, RPLP1, RPLP2, RPN1, RPN2, RPP14, RPP21, RPP25, RPP25L, RPP30, RPP38, RPP40, RPRD1A, RPRD1B, RPRD2, RPRM, RPRML, RPS10, RPS10-NUDT3,
RPS11, RPS12, RPS13, RPS14, RPS15, RPS15A, RPS16, RPS17, RPS18, RPS19, RPS19BP1, RPS2, RPS20, RPS21, RPS23, RPS24, RPS25, RPS26, RPS27, RPS27A, RPS27L, RPS28, RPS29, RPS3, RPS3A,
RPS4X, RPS5, RPS6, RPS6KA1, RPS6KA2, RPS6KA3, RPS6KA4, RPS6KA5, RPS6KB1, RPS6KB2, RPS6KC1, RPS7, RPS8, RPS9, RPSA, RPTOR, RPUSD1, RPUSD2, RPUSD3, RPUSD4, RRAD, RRAGA, RRAGB, RRAGC, RRAGD,
RRAS, RRAS2, RRBP1, RREB1, RRM1, RRM2, RRM2B, RRN3, RRP1, RRP12, RRP15, RRP1B, RRP36, RRP7A, RRP8, RRP9, RRS1, RSAD1, RSAD2, RSBN1, RSBN1L, RSF1, RSKR, RSL1D1, RSL24D1,
RSPH1, RSPH14, RSPH3, RSPH4A, RSPH6A, RSPO1, RSPO2, RSPRY1, RSRC1, RSRC2, RSRP1, RSU1, RTBDN, RTCA, RTCB, RTEL1, RTEL1-TNFRSF6B, RTF1, RTF2, RTKN, RTKN2, RTL10, RTL3, RTL5, RTL6,
RTL8A, RTL8B, RTL8C, RTL9, RTN1, RTN2, RTN3, RTN4, RTN4IP1, RTN4R, RTN4RL1, RTN4RL2, RTP3, RTRAF, RTTN, RUBCN, RUBCNL, RUFY1, RUFY2, RUFY3, RUFY4, RUMY1, RUMY2, RUNDC1, RUNDC3A,
RUNDC3B, RUNX1, RUNX1T1, RUNX2, RUNX3, RUSC1, RUSC2, RUSF1, RUVBL1, RUVBL2, RWDD1, RWDD2A, RWDD2B, RWDD3, RWDD4, RXFP1, RXFP2, RXFP3, RXFP4, RXRA, RXRB, RXRG, RXYLT1, RYBP, RYK,
RYR2, RYR3, S100A1, S100A10, S100A11, S100A12, S100A13, S100A14, S100A16, S100A2, S100A3, S100A4, S100A5, S100A6, S100A7A, S100A8, S100A9, S100P, S100PBP, S1PR1, S1PR2, S1PR3, S1PR4, S1PR5, SAA4,
SAAL1, SAC3D1, SACK1A, SACK1B, SACK1D, SACK1E, SACK1F, SACK1G, SACK1H, SACM1L, SACS, SAE1, SAFB, SAFB2, SALL1, SALL2, SALL3, SALL4, SAMD10, SAMD11, SAMD12, SAMD13, SAMD14, SAMD3, SAMD4A,
SAMD4B, SAMD5, SAMD8, SAMD9L, SAMHD1, SAMM50, SAMTOR, SANBR, SAP130, SAP18, SAP30, SAP30BP, SAP30L, SAPCD2, SAR1A, SAR1B, SARAF, SARDH, SARM1, SARNP, SARS1, SARS2, SART1, SART3, SASH1,
SASS6, SAT1, SAT2, SATB1, SATB2, SAV1, SAXO1, SAXO2, SAXO5, SAXO6, SAYSD1, SBDS, SBF1, SBF2, SBK1, SBK2, SBK3, SBNO1, SBNO2, SBSN, SBSPON, SC5D, SCAF1, SCAF11, SCAF4,
SCAF8, SCAI, SCAMP1, SCAMP2, SCAMP3, SCAMP4, SCAMP5, SCAND1, SCAND3, SCAP, SCAPER, SCARA3, SCARA5, SCARB1, SCARB2, SCARF1, SCCPDH, SCD, SCEL, SCFD1, SCFD2, SCG5, SCGB1D2, SCGB2A1, SCGB2A2,
SCGB2B2, SCGB3A2, SCHIP1, SCIN, SCLT1, SCLY, SCMH1, SCML1, SCML2, SCN1B, SCN2A, SCN3A, SCN3B, SCN4A, SCN4B, SCN5A, SCN7A, SCN8A, SCN9A, SCNM1, SCNN1A, SCNN1B, SCNN1D, SCNN1G, SCO1,
SCO2, SCOC, SCP2, SCPEP1, SCRIB, SCRN1, SCRN2, SCRN3, SCRT1, SCUBE2, SCYL1, SCYL2, SCYL3, SDAD1, SDC1, SDC2, SDC3, SDC4, SDCBP, SDCBP2, SDCCAG8, SDE2, SDF2, SDF2L1, SDF4,
SDHA, SDHAF1, SDHAF2, SDHAF3, SDHAF4, SDHB, SDHC, SDHD, SDK1, SDR16C5, SDR39U1, SDR9C7, SDSL, SEC11A, SEC11C, SEC13, SEC14L1, SEC14L2, SEC14L4, SEC14L5, SEC16A, SEC22A, SEC22B, SEC22C, SEC23A,
SEC23B, SEC23IP, SEC24A, SEC24B, SEC24C, SEC24D, SEC31A, SEC31B, SEC61A1, SEC61A2, SEC61B, SEC61G, SEC62, SEC63, SECISBP2, SECISBP2L, SECTM1, SEH1L, SEL1L, SEL1L2, SELENBP1, SELENOF, SELENOH, SELENOI, SELENOK,
SELENOM, SELENON, SELENOO, SELENOP, SELENOS, SELENOT, SELENOV, SELENOW, SELL, SELPLG, SEM1, SEMA3A, SEMA3B, SEMA3C, SEMA3D, SEMA3E, SEMA3F, SEMA4A, SEMA4B, SEMA4C, SEMA4D, SEMA4F, SEMA4G, SEMA5A, SEMA5B,
SEMA6A, SEMA6C, SEMA6D, SEMA7A, SENP1, SENP2, SENP3, SENP5, SENP6, SENP7, SENP8, SEPHS1, SEPSECS, SEPTIN1, SEPTIN10, SEPTIN11, SEPTIN12, SEPTIN2, SEPTIN4, SEPTIN6, SEPTIN7, SEPTIN8, SEPTIN9, SERAC1, SERBP1,
SERF2, SERGEF, SERHL2, SERINC1, SERINC2, SERINC3, SERINC4, SERINC5, SERP1, SERPINA1, SERPINA3, SERPINA6, SERPINA7, SERPINA9, SERPINB1, SERPINB13, SERPINB2, SERPINB4, SERPINB5, SERPINB6, SERPINB7, SERPINB8, SERPINB9, SERPINE1, SERPINE2,
SERPINF1, SERPINH1, SERPINI1, SERTAD1, SERTAD2, SERTAD3, SERTAD4, SESN1, SESN2, SESN3, SESTD1, SET, SETBP1, SETD1A, SETD1B, SETD2, SETD3, SETD4, SETD5, SETD6, SETD7, SETD9, SETDB1, SETDB2, SETMAR,
SETX, SEZ6, SEZ6L2, SF1, SF3A1, SF3A2, SF3A3, SF3B1, SF3B2, SF3B3, SF3B4, SF3B5, SF3B6, SFI1, SFMBT1, SFMBT2, SFN, SFPQ, SFR1, SFRP1, SFRP2, SFRP4, SFSWAP, SFT2D1, SFT2D2,
SFT2D3, SFTA2, SFTA3, SFTPA1, SFTPA2, SFTPB, SFXN1, SFXN2, SFXN4, SFXN5, SGCA, SGCB, SGCE, SGCZ, SGF29, SGK1, SGK3, SGMS1, SGMS2, SGO1, SGO2, SGPL1, SGPP1, SGPP2, SGSH,
SGSM1, SGSM2, SGSM3, SGTA, SGTB, SH2B1, SH2B2, SH2B3, SH2D1B, SH2D2A, SH2D3A, SH2D3C, SH2D4A, SH2D4B, SH2D5, SH2D6, SH2D7, SH3BGR, SH3BGRL2, SH3BGRL3, SH3BP1, SH3BP2, SH3BP4, SH3BP5, SH3BP5L,
SH3D19, SH3GL1, SH3GL2, SH3GL3, SH3GLB1, SH3GLB2, SH3KBP1, SH3PXD2A, SH3PXD2B, SH3RF1, SH3RF2, SH3RF3, SH3TC1, SH3TC2, SH3YL1, SHANK1, SHANK2, SHARPIN, SHB, SHBG, SHC1, SHC2, SHC4, SHCBP1, SHD,
SHE, SHF, SHFL, SHH, SHISA2, SHISA4, SHISA5, SHISA6, SHISA9, SHKBP1, SHLD1, SHLD2, SHLD3, SHMT1, SHMT2, SHOC2, SHOX, SHPK, SHPRH, SHQ1, SHROOM1, SHROOM2, SHROOM3, SHROOM4, SHTN1,
SIAE, SIAH1, SIAH2, SIDT2, SIGIRR, SIGLEC15, SIGLEC9, SIGMAR1, SIK2, SIK3, SIKE1, SIL1, SIMC1, SIN3A, SIN3B, SINHCAF, SIPA1, SIPA1L1, SIPA1L3, SIRAL1, SIRAL2, SIRPA, SIRPB2, SIRT1, SIRT2

Transcription factor: SMAD3 (SMAD family member 3)
